galactosylceramide metabolic process
Danio rerio, Gene Ontology annotations

The chemical reactions and pathways involving galactosylceramides, any compound formed by the replacement of the glycosidic hydroxyl group of a cyclic form of galactose by a ceramide group.

Identifier: GO:0006681
Synonyms: galactosylceramide metabolism
Parent terms: is a glycosylceramide metabolic process; is a galactolipid metabolic process
Child terms with annotated genes: galactosylceramide biosynthetic process (1); galactosylceramide catabolic process (2)
Aspect: biological process
Evidence codes: ISS sequence or structural similarity

Genes annotated directly (1):
- aldh5a1 (aldehyde dehydrogenase 5 family, member A1 (succinate-semialdehyde dehydrogenase)): acts upstream of or within, ISS

Further genes annotated to more specific terms (3):
- gal3st1b (galactose-3-O-sulfotransferase 1b)
- galca (galactosylceramidase a)
- galcb (galactosylceramidase b)
